SOST-related sclerosing bone dysplasia
Homo sapiens, Rat Genome Database disease ontology annotations

A hyperostosis that has material basis in a mutation in the SOST gene which results in overgrowth of endosteal bone producing dense and wide bones throughout the body especially located in skull.

Identifier: DOID:0080036
Synonyms: endosteal hyperostosis, autosomal recessive; hyperostosis corticalis generalisata; hyperphosphatasemia tarda; van Buchem disease; VBCH
Parent terms: is a autosomal recessive disease; is a hyperostosis
Child terms with annotated genes: sclerosteosis 1 (1)
Evidence codes: IAGP association of genotype and phenotype; ISS sequence or structural similarity

Genes annotated directly (3):
- PIGV (phosphatidylinositol glycan anchor biosynthesis class V): IAGP from ClinVar PMID:28492532
- SOST (sclerostin): ISS from MouseDO
- DLGAP1 (DLG associated protein 1): IAGP from ClinVar PMID:12954649
